Transcription factor: ZNF136 (zinc finger protein 136)
Species: Homo sapiens
Database: ChEA3 tissue library, fibroblast
Content: genes co-expressed with the factor in samples of this tissue

Co-expressed genes (300):
ANKRD36B, AL590762.6, SLC60A2, MTERF1, CEACAM22P, PPIL3, ARHGAP15, SEC22B, C6orf163, GRM7, EVI5, SAR1B, PSPC1P1, RP11-64C12.3, FAM151B, RMDN2, NOS2P3, INSL3, MTND1P36, THAP6, RPS6P20, TOR1AIP2, PSPN, PIGB, TMEM170A,
STRN3, CTD-3057O21.1, CAPZA1, ZNF667, CTC-281F24.3, N4BP2L2, CCDC32, MIER1, IKZF3, CSNK1A1, RP1L1, SLIRP-OT1, GUSBP10, DDX50P1, PINLYP, DNAAF1, AGGF1P6, CFAP141, SPMIP11, FBXW11P1, ICE2, SERPINA10, ZNF528, PPP1CB, SNRPGP14,
GGT6, ZNF700, DCUN1D4, RP11-205M3.1, SLFN12L, RP1-102E24.6, PTPN7, MDS2, WDR97, RP11-307A17.2, CYP46A1, TRA2A, RCOR3, MIDEAS, TAF1B, CHMP5, ACSM2A, PRSS40A, CFAP97D1, CACUL1, ST13P4, ESR2, FNIP1, NLRP12, APOF,
RAB22A, FER1L5, TMEM35B, NOL8, NIT1, C17orf75, SLC51A, RP13-150K15.1, SYCP1, C11orf21, RP11-177A2.5, ADAT2, ANXA13, RP11-551L14.4, NUDT19, NLRP3P1, RP11-606M12.1, RP11-74M13.4, CCDC66, INGX, CEP57L1, TNFRSF9, AC092651.1, TANK, CH17-472G23.2,
ANKLE1, RP1-274L7.4, HYAL1, EIF4EP2, MEIS1, THUMPD1, CYP20A1, FCRL2, NPC1L1, HSD17B7P2, ZNF442, CDIN1, C6orf62, CD300LG, CHP1, BICDL1, TBL1XR1, RP11-749H20.3, ZC3H11B, IFT81, CTD-2521M24.13, PHACTR2, SNX6, TEX35, GS1-388B5.1,
MARCKS, SLC5A1, ZNF354A, LDHAL6CP, PHB1P19, AC144530.1, RP13-483F6.2, AGXT, MTCYBP2, RP11-536C10.3, RP11-339B9.1, RP11-182J1.11, VAV1, RPS2P44, TNFSF14, TMEM263, PDE6A, MTCO1P25, MEFV, RP11-362F19.2, RP11-63K6.5, SHC1P2, RP11-241J12.1, CLEC7A, RP11-484L7.2,
TMEM239, AC009500.2, PUS7L, RNF223, EIF4E, ETAA1, C2orf81, SIGLEC8, NDUFV2P1, LRRC27, AC156455.2, IARS2P1, CWC27, TCF23, ASCC1, PCDHGA8, FRG1HP, FRMPD3, ZNF559, BNIP3P28, DGKB, PGAM1P5, RP11-466F5.6, LRRC37BP1, RPL23AP10,
TECRL, ZNF557, NYAP2, DCUN1D1, CABP4, SHLD3, TRPM8, SULT2A1, SFTPB, PRRG4, GYG2P1, ZMYM6, FAM221A, RP3-472M2.2, ARHGDIG, MCTS1, CFAP69, HNRNPCP3, BMS1P1, EYS, HAMP, CCDC88B, TMEM105, RP11-1348G14.1, IYD,
OMG, TRPV1, TPH2, SLC13A5, PIGFP2, ANKRD45, FBXL2, TMEM33, HEMGN, BAZ2B, RP11-397E7.2, MYCBPAP, TMEM89, RP11-611O2.3, XXBAC-BCX105G6.12, TSPYL1, C4BPB, PTCHD1, CTCFL, AP5S1, SENP7, TRAPPC3L, CNBD2, SLC22A5, RP11-474C8.5,
SLC34A2, RSPH10B, UNC13C, MUC20, CLHC1, NRDE2, MZB1, ZNF239, OTUD6A, IL12B, SLC14A2, AP002962.1, UBE2V1P8, NR1I3, DOCK5, AC016712.1, ACER1, HTN1, DDX10, STRC, ANKRD36, CCL22, RP11-231P20.2, MMADHC, DMBT1L1,
RP5-1000K24.2, SKP1, FAM133B, ZSCAN26, KCNC2, MOB1A, SLC30A2, TFR2, FAM153B, SPN, ZNF669, PIGBOS1, YWHAQP5, MAGEB10, ZNF680, ZDHHC8BP, GK5, DTWD1, ARIH2OS, ZNF677, RPL36AP48, RP11-153M7.3, OSTC, DNAJC22, IFT43,
VN1R82P, TRAPPC2B, WASHC4, PRR4, RP11-290L7.5, CYCSP10, KCNK3, GAPDHP71, PMCHL1, ATP1A4, RP3-449O17.1, STXBP3, ZNF283, LINC03042, FAM9B, ABCC13, MCTP1, FAM227A, DPYSL2, MKRN9P, TRPM6, ARSLP1, SPMIP5, CIROZ, SOX7
